Organism: Homo sapiens
Source: Harmonizome dataset InterPro Predicted Protein Domain Annotations
Set type: protein domain
Association: protein-protein domain associations by sequence similarity to domain signatures
Measurement: association by computational motif search

Genes (23):
MFGE8 CPXM2 EDIL3 CNTNAP4 DCBLD2 NRP1 DDR2 CNTNAP1 BTBD9 SSPOP IFT25 CNTNAP3 NRP2 CPXM1 DCBLD1 NR2C2AP F8 AEBP1 RS1 DDR1 F5 CNTNAP2 CNTNAP5

Gene set: Coagulation factor 5/8 C-terminal type domain
Link: https://www.ebi.ac.uk/interpro/entry/IPR000421
